Organism: Saccharomyces cerevisiae
Source: YeastEnrichr library GO Biological Process 2018
Set type: genes annotated to a Gene Ontology biological process

Genes (36):
ARV1 AUR1 CSH1 DGA1 DPL1 ELO1 ELO2 ELO3 FLC1 FLC2 FLC3 HFD1 IFA38 IPT1 ISC1 KEI1 KES1 LCB1 LCB2 LCB3 LCB4 LCB5 LRO1 NCR1 ORM1
ORM2 PHS1 SCS7 SKN1 SUR1 SUR2 TLG2 TSC10 TSC11 YOR365C YSR3

Gene set: sphingolipid metabolic process (GO:0006665)
